GO term: negative regulation of cytoplasmic stress granule assembly
Species: Macaca mulatta
Database: Gene Ontology annotations
Description: Any process that stops or decreases the rate, frequency or extent of cytoplasmic stress granule assembly, the aggregation, arrangement and bonding together of proteins and RNA molecules to form a cytoplasmic stress granule.
Identifier: GO:0062030
Parent terms: is a regulation of cytoplasmic stress granule assembly; is a negative regulation of organelle assembly
Regulates: negatively regulates cytoplasmic stress granule assembly
Aspect: biological process
Evidence codes: IBA biological aspect of ancestor; IEA electronic annotation

Genes annotated directly (3):
- G3BP1 (G3BP stress granule assembly factor 1): involved in, IEA
- STYXL1 (serine/threonine/tyrosine interacting like 1): involved in, IEA; IBA
- USP10 (ubiquitin specific peptidase 10): involved in, IEA
